Organism: Homo sapiens
Source: Rat Genome Database disease ontology annotations
Evidence codes: IAGP association of genotype and phenotype

Genes annotated directly (6):
- NOTCH3 (notch receptor 3): IAGP from ClinVar PMID:20038773
- TGM6 (transglutaminase 6): IAGP from ClinVar PMID:22162184; IAGP from ClinVar PMID:25741868
- BSN (bassoon presynaptic cytomatrix protein): IAGP from ClinVar PMID:25741868
- LRRK2 (leucine rich repeat kinase 2): IAGP from ClinVar PMID:15541309; IAGP from ClinVar PMID:24339985
- PLXNA1 (plexin A1): IAGP from ClinVar PMID:25741868
- PLA2G6 (phospholipase A2 group VI): IAGP from ClinVar PMID:18414213; IAGP from ClinVar PMID:25741868

Disease: vascular Parkinsonism
A Parkinsonism that is characterized by postural instability, a broad-based gait with the absence of tremors of vascular origin.
Identifier: DOID:0080856
Parent terms: is a Parkinsonism
